# heat shock protein binding

Organism: Rattus norvegicus
Source: Gene Ontology annotations
Aspect: molecular function
Evidence codes: IBA biological aspect of ancestor; IDA direct assay; IEA electronic annotation; IPI physical interaction; ISO sequence orthology; ISS sequence or structural similarity

Binding to a heat shock protein, a protein synthesized or activated in response to heat shock.

Genes annotated directly (27):
- Mapt (microtubule-associated protein tau): enables, IPI with Hspa2 (occurs in hippocampal neuron; occurs in cerebral cortex neuron) PMID:19228967
- Nr3c1 (nuclear receptor subfamily 3, group C, member 1): enables, IDA PMID:12145311
- Hspa9 (heat shock protein family A (Hsp70) member 9): enables, IPI with Dnaja3 PMID:15030183; IBA
- Tpr (translocated promoter region, nuclear basket protein): enables, ISS; ISO
- Eno1 (enolase 1): enables, IPI with Hspa8 PMID:21958194
- Nfkbia (NFKB inhibitor alpha): enables, IPI with Hspa1b PMID:16135962
- Nfkb1 (nuclear factor kappa B subunit 1): enables, IPI with Hspa1b PMID:16135962
- Faf1 (Fas associated factor 1): enables, ISS; ISO
- Dlst (dihydrolipoamide S-succinyltransferase): enables, IPI with Hspd1 PMID:9811814
- Ogdh (oxoglutarate dehydrogenase): enables, IPI with Hspd1 PMID:9811814
- Atf5 (activating transcription factor 5): enables, IPI with Hspa4 PMID:21521685
- Kcnj11 (potassium inwardly-rectifying channel, subfamily J, member 11): enables, IPI with Hsp90ab1 PMID:20427569; IPI with Hsp90aa1 PMID:20427569
- Adora1 (adenosine A1 receptor): enables, IPI with Hspa8 PMID:10866672
- Bax (BCL2 associated X, apoptosis regulator): enables, IPI with Hspd1 PMID:12070120; IPI with Hspd1 PMID:16579988; IEA
- Pttg1 (PTTG1 regulator of sister chromatid separation, securin): enables, IPI with RGD:1349519 PMID:9915854
- Hnrnpk (heterogeneous nuclear ribonucleoprotein K): enables, IPI with Hspa9 PMID:16518874; IPI with Hspa2 PMID:16518874
- Cltc (clathrin heavy chain): enables, IDA PMID:17978091
- Slc18a2 (solute carrier family 18 member A2): enables, IPI with Hspa8 PMID:19457116
- Apaf1 (apoptotic peptidase activating factor 1): enables, IPI with Hspa4 PMID:22143029
- Bak1 (BCL2-antagonist/killer 1): enables, IPI with Hspd1 PMID:12070120
- Hdac2 (histone deacetylase 2): enables, IDA PMID:18849323
- Ppp5c (protein phosphatase 5, catalytic subunit): enables, IPI with Hsp90aa1 PMID:8943293
- Tfam (transcription factor A, mitochondrial): enables, IPI with Hspa4 PMID:22003111
- Irak1 (interleukin-1 receptor-associated kinase 1): enables, IDA PMID:23324889
- Prkd1 (protein kinase D1): enables, IPI with Hspb6 PMID:25889640
- Zfp36 (zinc finger protein 36): enables, ISS; ISO
- Hsf1 (heat shock transcription factor 1): enables, IDA PMID:24285117; ISO

Genes annotated directly: enables, ISO (16):
Apoa1, Apoa2, Bag2, Bcor, Dnajb6, Eef1d, Fkbp5, Hsp90ab1, Htt, Limk1, Mettl18, Mettl21c, Mettl23, Nmi, Pdxp, Ppid

Genes annotated directly: enables, IEA; ISO (14):
- Mettl21a (methyltransferase 21A, HSPA lysine)
- Mettl22 (methyltransferase 22, Kin17 lysine)
- Dnajc7 (DnaJ heat shock protein family (Hsp40) member C7)
- Prkn (parkin RBR E3 ubiquitin protein ligase)
- Fkbp4 (FKBP prolyl isomerase 4)
- Stub1 (STIP1 homology and U-box containing protein 1)
- Itgb2 (integrin subunit beta 2)
- Lman2 (lectin, mannose-binding 2)
- Gpr37 (G protein-coupled receptor 37)
- Etfbkmt (electron transfer flavoprotein subunit beta lysine methyltransferase)
- Eef1akmt3 (EEF1A lysine methyltransferase 3)
- Itgam (integrin subunit alpha M)
- Pacrg (parkin coregulated)
- Camkmt (calmodulin-lysine N-methyltransferase)

Genes annotated directly: enables, IBA (5):
Cdc37l1 Hspa13 Hspa14 Hspa2 Hspa5

Genes annotated directly: enables, IBA; ISO (7):
Cdc37 Dnajc9 Hspa1a Hspa1b Hspa1l Hspa8 Tomm34

Genes annotated directly: enables, IEA (5):
- Ssuh2 (ssu-2 homolog)
- Dnaja3 (DnaJ heat shock protein family (Hsp40) member A3)
- Dnaja4 (DnaJ heat shock protein family (Hsp40) member A4)
- Dnaja2 (DnaJ heat shock protein family (Hsp40) member A2)
- Dnaja1 (DnaJ heat shock protein family (Hsp40) member A1)

Further genes annotated to more specific terms (78):
Gbp1, Cdk1, Usp19, Unc45b, Sacs, Ficd, Slc12a2, Dnajb1, Fkbp1a, Hif1a, Ulk1, Kpnb1, Cd24, Cyp2b1, Dnajc10, Dnajb14, Chordc1, Tfrc, Ptges3l, Dmp1, Cyp27a1, Pglyrp1, Stip1, Dnajb9, Bag6,
Dnajc18, Erbb2, Ptges3l1, Ahr, Cdk5, Creb1, Gucy1b1, Mir155hg, Ptges3, Fgf1, Rps3, Gmeb1, Dnlz, Dnajb7, Ttc4, Dnajb2, Dnajb3, Rps3l1, Mvd, Hdac6, Sgtb, Ksr1, St13, Ppef2, Tsc1,
Stau2, Snca, Nos2, Dnajb12, Ago2, Hikeshi, Tsc2, Fkbp6, Rnf207, Arhgdia, Cyp2e1, Dnajc8, Dnajc2, Nup62, Eif2ak3, Unc45a, Hdac8, Bmal1, Drc9, Ahsa1, Cdkn1b, Nos3, Telo2, Npas2, Ern1,
Dnajb8, Cyp1a1, Nod2

Identifier: GO:0031072
Parent terms: is a protein binding
Child terms with annotated genes: Hsp70 protein binding (62); Hsp27 protein binding (1); Hsp90 protein binding (51)
